Disease: Autosomal recessive Alport syndrome
Species: Homo sapiens
Database: Orphanet rare diseases and associated genes
Identifier: ORPHA:88919
Parent terms: is a Alport syndrome

Associated genes (2):
- COL4A3 (collagen type IV alpha 3 chain): disease-causing germline mutation(s), PMID:20301386
- COL4A4 (collagen type IV alpha 4 chain): disease-causing germline mutation(s), PMID:20301386
